# PMC7275069 F3

Organism: Homo sapiens
Source: Enrichr library PFOCR Pathways 2023
Set type: genes read from a pathway figure of a published paper
Resource: https://pfocr.wikipathways.org/

Genes (19):
- SHH (sonic hedgehog signaling molecule)
- PAX3 (paired box 3)
- BMP4 (bone morphogenetic protein 4)
- FGF3 (fibroblast growth factor 3)
- WNT5A (Wnt family member 5A)
- PTCH1 (patched 1)
- SMAD2 (SMAD family member 2)
- FOXF1 (forkhead box F1)
- TRAK1 (trafficking kinesin protein 1)
- TRAF6 (TNF receptor associated factor 6)
- TNFRSF19 (TNF receptor superfamily member 19)
- EYA1 (EYA transcriptional coactivator and phosphatase 1)
- PDGFA (platelet derived growth factor subunit A)
- PDGFRB (platelet derived growth factor receptor beta)
- SMAD3 (SMAD family member 3)
- SLCO2B1 (solute carrier organic anion transporter family member 2B1)
- FGF18 (fibroblast growth factor 18)
- PDGFRA (platelet derived growth factor receptor alpha)
- SHOX2 (SHOX homeobox 2)

Study: PMC7275069
